microRNA set: smooth muscle cell differentiation (GO:0051145)
Species: Rattus norvegicus
Database: miEAA, GO Annotations indirect mature

microRNAs (11):
- rno-miR-145-5p
- rno-miR-9a-5p
- rno-miR-382-5p
- rno-miR-29a-3p
- rno-miR-200a-3p
- rno-miR-30b-5p
- rno-miR-30a-5p
- rno-miR-30c-5p
- rno-miR-290
- rno-miR-30e-5p
- rno-miR-130a-3p
